Organism: Homo sapiens
Source: miEAA, NPInter precursor

microRNAs (2):
- hsa-mir-6807
- hsa-mir-24-1

microRNA set: KLHDC4
